Organism: Bos taurus
Source: Gene Ontology annotations
Aspect: cellular component
Evidence codes: IEA electronic annotation

Genes annotated directly (1):
- CD74 (CD74 molecule): part of, IEA

GO term: NOS2-CD74 complex
A protein complex comprising nitric oxide synthase 2 and CD74. This stable complex formation is thought to prevent CD74 degradation by caspases.
Identifier: GO:0035693
Parent terms: is a protein-containing complex
